Organism: Mus musculus
Source: Gene Ontology annotations
Aspect: cellular component
Evidence codes: IEA electronic annotation; ISO sequence orthology

Genes annotated directly (1):
- Txnrd1: part of, IEA; ISO

GO term: thioredoxin-disulfide reductase complex
A protein complex which is capable of thioredoxin-disulfide reductase activity.
Identifier: GO:1902515
Parent terms: is a oxidoreductase complex
